LRRC42 (Homo sapiens): relations recorded in MSigDB transcription factor motif sets

LRRC42 has its expression controlled by TAL1; TCF3; TCF4; ZBTB18.